Gene set: Moyamoya disease
Species: Homo sapiens
Database: Enrichr library Rare Diseases AutoRIF Gene Lists
Set type: genes associated with a disease
Resource: https://amp.pharm.mssm.edu/geneshot/

Genes (241):
A1BG, ABCC6, ACTA2, ADAMTS13, ADM, AGA, AIDA, ALDH1A2, ANG, ANXA1, APC, APLN, APOE, APP, ARHGEF1, ASL, ATM, BAD, BCR, BMP4, BMPR2, BRCA1, BRCA2, BRCC3, C1QB,
C2, C3, C5, CA1, CA2, CAD, CAMK2A, CARD14, CASP3, CAST, CAV1, CBL, CCL2, CCL5, CCR5, CD163, CD19, CD34, CD4, CD59, CD79A, CDKN2A, CFD, CLU, COIL,
COL4A1, CRABP1, CTNNB1, CTRL, CXCL12, CXCL5, CXCR4, CXCR6, DBP, DDC, DDIT3, DOCK8, DYNC2H1, ECD, EDA, EDIL3, EFNA3, EGF, ELN, ENAM, ENPP1, ERAS, ERBB2, F8, FAS,
FGF2, FLG, FOXC1, FOXD3, FTO, GAA, GAN, GJA1, GLA, GOLGB1, GPS1, GUCY1A1, GUCY1A2, HAL, HBB, HDAC9, HGF, HIF1A, HLA-A, HLA-B, HLA-C, HLA-DQB1, HLA-DRB1, HNF1A, HP,
ICAM1, IDE, IFNG, IGF1, IGF1R, IGF2R, INHA, ITPR1, JAG1, KDR, KIN, KIT, KRIT1, KY, LGI1, LIMK1, LMTK1, LOX, LPA, LUM, M6PR, MAD2L1, MAF, MAL, MAPT,
MCAT, MIA3, MIEN1, MIP, MKI67, MMD, MMP1, MMP13, MMP3, MMP9, MOK, MOS, MPO, MRAS, MSN, MTCP1, MTFMT, MTHFD1L, MTHFR, MTOR, MYH9, MYLK, NES, NF1, NF2,
NMS, NMU, NNT, NOS3, NPL, NSF, OBSCN, PALM, PCMTD1, PCNA, PCNT, PDGFB, PDGFRB, PENK, PF4, PI3, PIP, PKD1, PKD2, PKHD1, PLAT, PNKD, POLE, PPP1R13L, PRKG1,
PRKN, PRL, PROM1, PSRC1, PTEN, PTGS2, PTPN1, PTPN11, RAB39B, RAI1, REN, RHO, RNF13, RNF213, ROR1, S100A4, SACS, SAMHD1, SCD, SCT, SERPING1, SGCE, SHH, SHOC2, SIX3,
SLC7A7, SMAD3, SMARCAL1, SMS, SP1, SPR, SRI, SRY, STAM, STAR, STAT3, STRA13, STS, TCN2, TERT, TF, TG, TGFB1, TGFB2, TGFB3, TGIF1, THBS1, TIMP2, TIMP3, TIMP4,
TNF, TNR, TPR, TRIO, TRPM2, TSC2, TTPA, UNG, USP15, USP4, VCL, VEGFA, VIP, VWF, ZIC2, ZXDC
